Disease: congestive heart failure
Species: Xenopus laevis
Database: Alliance of Genome Resources disease annotations
Description: A heart disease that is characterized by any structural or functional cardiac disorder that impairs the ability of the heart to fill with or pump a sufficient amount of blood throughout the body.
Identifier: DOID:6000
Synonyms: Cardiac Failure; CHF; congestive cardiac failure; congestive heart disease; Heart Decompensation; Heart Failure
Parent terms: is a heart disease
Child terms with annotated genes: cardiac arrest (17); Cor pulmonale (29); Ventricular Dysfunction (11); systolic heart failure (4); diastolic heart failure (1)
Evidence codes: IEA electronic annotation

Associated genes (162):
- ace2.L: marker via orthology, IEA based on ACE2 (Hsa)
- ace2.S (angiotensin converting enzyme 2 S homeolog): marker via orthology, IEA based on ACE2 (Hsa)
- adipoq.L: marker via orthology, IEA based on ADIPOQ (Hsa)
- adipoq.S: marker via orthology, IEA based on ADIPOQ (Hsa)
- adora1.L: implicated via orthology, IEA based on ADORA1 (Hsa)
- adora1.S: implicated via orthology, IEA based on ADORA1 (Hsa)
- adra2c.L: implicated via orthology, IEA based on ADRA2C (Hsa)
- adra2c.S: implicated via orthology, IEA based on ADRA2C (Hsa)
- adrb1.L: implicated via orthology, IEA based on ADRB1 (Hsa)
- adrb1.S: implicated via orthology, IEA based on ADRB1 (Hsa)
- agt.L: implicated via orthology, IEA based on AGT (Hsa) | marker via orthology, IEA based on AGT (Hsa)
- agt.S: marker via orthology, IEA based on AGT (Hsa) | implicated via orthology, IEA based on AGT (Hsa)
- agxt2.L: implicated via orthology, IEA based on AGXT2 (Hsa)
- agxt2.S: implicated via orthology, IEA based on AGXT2 (Hsa)
- alb.L: marker via orthology, IEA based on ALB (Hsa)
- alb.S: marker via orthology, IEA based on ALB (Hsa)
- ampd1.L: implicated via orthology, IEA based on AMPD1 (Hsa)
- ampd1.S: implicated via orthology, IEA based on AMPD1 (Hsa)
- aoc3.L: marker via orthology, IEA based on AOC3 (Hsa)
- aoc3.S: marker via orthology, IEA based on AOC3 (Hsa)
- apln.L: marker via orthology, IEA based on APLN (Hsa)
- apln.S: marker via orthology, IEA based on APLN (Hsa)
- apoa1.L: marker via orthology, IEA based on APOA1 (Hsa)
- apoa1.S: marker via orthology, IEA based on APOA1 (Hsa)
- apoe.L: implicated via orthology, IEA based on APOE (Hsa)
- apoe.S: implicated via orthology, IEA based on APOE (Hsa)
- cacna1c.L: implicated via orthology, IEA based on CACNA1C (Hsa)
- cacna1c.S (calcium channel, voltage-dependent, L type, alpha 1C subunit S homeolog): implicated via orthology, IEA based on CACNA1C (Hsa)
- casp1.L: marker via orthology, IEA based on CASP1 (Hsa)
- casp1.S: marker via orthology, IEA based on CASP1 (Hsa)
- cat.2.L: marker via orthology, IEA based on CAT (Hsa)
- cat.2.S: marker via orthology, IEA based on CAT (Hsa)
- cat.3.L: marker via orthology, IEA based on CAT (Hsa)
- cat.3.S: marker via orthology, IEA based on CAT (Hsa)
- cat.L: marker via orthology, IEA based on CAT (Hsa)
- cbl.L: implicated via orthology, IEA based on CBL (Hsa) | marker via orthology, IEA based on CBL (Hsa)
- cbl.S (Cbl proto-oncogene, E3 ubiquitin protein ligase S homeolog): marker via orthology, IEA based on CBL (Hsa) | implicated via orthology, IEA based on CBL (Hsa)
- ccn1.L: marker via orthology, IEA based on CCN1 (Hsa)
- ccn1.S: marker via orthology, IEA based on CCN1 (Hsa)
- ccr2.L: implicated via orthology, IEA based on CCR2 (Hsa)
- ccr2.S (chemokine (C-C motif) receptor 2 S homeolog): implicated via orthology, IEA based on CCR2 (Hsa)
- cd40lg.L: marker via orthology, IEA based on CD40LG (Hsa)
- cd40lg.S: marker via orthology, IEA based on CD40LG (Hsa)
- cdk9.L: marker via orthology, IEA based on CDK9 (Hsa)
- cdk9.S: marker via orthology, IEA based on CDK9 (Hsa)
- cflar.L: marker via orthology, IEA based on CFLAR (Hsa)
- cflar.S: marker via orthology, IEA based on CFLAR (Hsa)
- chek2.L: marker via orthology, IEA based on CHEK2 (Hsa)
- ece1.L: marker via orthology, IEA based on ECE1 (Hsa)
- ece1.S: marker via orthology, IEA based on ECE1 (Hsa)
- edn1.L: implicated via orthology, IEA based on EDN1 (Hsa) | marker via orthology, IEA based on EDN1 (Hsa)
- edn1.S: marker via orthology, IEA based on EDN1 (Hsa) | implicated via orthology, IEA based on EDN1 (Hsa)
- ep300.L: implicated via orthology, IEA based on EP300 (Hsa)
- ep300.S: implicated via orthology, IEA based on EP300 (Hsa)
- epo.L: implicated via orthology, IEA based on EPO (Hsa)
- epo.S: implicated via orthology, IEA based on EPO (Hsa)
- esrra.L: marker via orthology, IEA based on ESRRA (Hsa)
- esrra.S: marker via orthology, IEA based on ESRRA (Hsa)
- eya4.L (EYA transcriptional coactivator and phosphatase 4 L homeolog): implicated via orthology, IEA based on EYA4 (Hsa)
- ezh2.L: implicated via orthology, IEA based on EZH2 (Hsa)
- ezh2.S: implicated via orthology, IEA based on EZH2 (Hsa)
- fas.S: marker via orthology, IEA based on FAS (Hsa)
- foxc1.L: marker via orthology, IEA based on FOXC1 (Hsa)
- foxc1.S: marker via orthology, IEA based on FOXC1 (Hsa)
- foxc2.L: marker via orthology, IEA based on FOXC2 (Hsa)
- foxc2.S: marker via orthology, IEA based on FOXC2 (Hsa)
- foxo1.L: marker via orthology, IEA based on FOXO1 (Hsa)
- foxo1.S: marker via orthology, IEA based on FOXO1 (Hsa)
- foxp1.L: marker via orthology, IEA based on FOXP1 (Hsa)
- foxp1.S: marker via orthology, IEA based on FOXP1 (Hsa)
- foxp4.S: marker via orthology, IEA based on FOXP4 (Hsa)
- fto.L: marker via orthology, IEA based on FTO (Hsa)
- gatm.L (glycine amidinotransferase (L-arginine:glycine amidinotransferase) L homeolog): marker via orthology, IEA based on GATM (Hsa)
- gatm.S: marker via orthology, IEA based on GATM (Hsa)
- gnaq.L: implicated via orthology, IEA based on GNAQ (Hsa)
- gnaq.S: implicated via orthology, IEA based on GNAQ (Hsa)
- gnb1.L: implicated via orthology, IEA based on GNB1 (Hsa)
- gnb1.S: implicated via orthology, IEA based on GNB1 (Hsa)
- grk3.L: marker via orthology, IEA based on GRK3 (Hsa)
- grk3.S: marker via orthology, IEA based on GRK3 (Hsa)
- grk5.L: marker via orthology, IEA based on GRK5 (Hsa)
- grk5.S: marker via orthology, IEA based on GRK5 (Hsa)
- grp.L: marker via orthology, IEA based on GRP (Hsa)
- grp.S: marker via orthology, IEA based on GRP (Hsa)
- hamp.L: marker via orthology, IEA based on HAMP (Hsa)
- hamp.S: marker via orthology, IEA based on HAMP (Hsa)
- havcr1.L: marker via orthology, IEA based on HAVCR1 (Hsa)
- hbegf.L: implicated via orthology, IEA based on HBEGF (Hsa)
- hbegf.S: implicated via orthology, IEA based on HBEGF (Hsa)
- hmgb1.L (high mobility group box 1 L homeolog): marker via orthology, IEA based on HMGB1 (Hsa)
- hmgb1.S: marker via orthology, IEA based on HMGB1 (Hsa)
- inhba.L: marker via orthology, IEA based on INHBA (Hsa)
- inhba.S: marker via orthology, IEA based on INHBA (Hsa)
- kcne1.L: marker via orthology, IEA based on KCNE1 (Hsa)
- mmp1.L: implicated via orthology, IEA based on MMP1 (Hsa)
- mmp1.S: implicated via orthology, IEA based on MMP1 (Hsa)
- mmp2.S: marker via orthology, IEA based on MMP2 (Hsa)
- mmp3.L: marker via orthology, IEA based on MMP3 (Hsa)
- mmp9.2.L: marker via orthology, IEA based on MMP9 (Hsa)
- mmp9.2.S: marker via orthology, IEA based on MMP9 (Hsa)
- mmp9.S: marker via orthology, IEA based on MMP9 (Hsa)
- mtor.L: marker via orthology, IEA based on MTOR (Hsa)
- myh6.L: marker via orthology, IEA based on MYH6 (Hsa)
- myh6.S: marker via orthology, IEA based on MYH6 (Hsa)
- mylk.L: marker via orthology, IEA based on MYLK (Hsa)
- mylk.S: marker via orthology, IEA based on MYLK (Hsa)
- mylkl.L (myosin light chain kinase like L homeolog): marker via orthology, IEA based on MYLK (Hsa)
- myocd.L (myocardin L homeolog): marker via orthology, IEA based on MYOCD (Hsa)
- myocd.S: marker via orthology, IEA based on MYOCD (Hsa)
- nisch.S: implicated via orthology, IEA based on NISCH (Hsa)
- nme2.L: marker via orthology, IEA based on NME2 (Hsa)
- nme2.S: marker via orthology, IEA based on NME2 (Hsa)
- nppa.L: marker via orthology, IEA based on NPPA (Hsa)
- nppa.S: marker via orthology, IEA based on NPPA (Hsa)
- nppb.L: marker via orthology, IEA based on NPPB (Hsa)
- nppb.S: marker via orthology, IEA based on NPPB (Hsa)
- ntm.L: marker via orthology, IEA based on NTM (Hsa)
- ntm.S: marker via orthology, IEA based on NTM (Hsa)
- opa1.L (optic atrophy 1 (autosomal dominant) L homeolog): marker via orthology, IEA based on OPA1 (Hsa)
- opa1.S: marker via orthology, IEA based on OPA1 (Hsa)
- pde9a.L: marker via orthology, IEA based on PDE9A (Hsa)
- pde9a.S: marker via orthology, IEA based on PDE9A (Hsa)
- phf6.L: implicated via orthology, IEA based on PHF6 (Hsa)
- phf6.S: implicated via orthology, IEA based on PHF6 (Hsa)
- pla2g7.L: marker via orthology, IEA based on PLA2G7 (Hsa)
- postn.L (periostin, osteoblast specific factor L homeolog): marker via orthology, IEA based on POSTN (Hsa)
- postn.S: marker via orthology, IEA based on POSTN (Hsa)
- ppp2ca.S: marker via orthology, IEA based on PPP2CA (Hsa)
- prkaca.L: implicated via orthology, IEA based on PRKACA (Hsa)
- prkaca.S: implicated via orthology, IEA based on PRKACA (Hsa)
- prkar2a.L: implicated via orthology, IEA based on PRKAR2A (Hsa)
- prkar2a.S: implicated via orthology, IEA based on PRKAR2A (Hsa)
- rapgef3.L: marker via orthology, IEA based on RAPGEF3 (Hsa)
- rapgef3.S: marker via orthology, IEA based on RAPGEF3 (Hsa)
- rbp4.L: marker via orthology, IEA based on RBP4 (Hsa)
- rbp4.S: marker via orthology, IEA based on RBP4 (Hsa)
- ren.S (renin S homeolog): marker via orthology, IEA based on REN (Hsa)
- rrad.L: marker via orthology, IEA based on RRAD (Hsa)
- rrad.S: marker via orthology, IEA based on RRAD (Hsa)
- ryr1.L: implicated via orthology, IEA based on RYR1 (Hsa)
- ryr1.S: implicated via orthology, IEA based on RYR1 (Hsa)
- slc6a4.L: implicated via orthology, IEA based on SLC6A4 (Hsa)
- slc6a4.S (solute carrier family 6 (neurotransmitter transporter), member 4 S homeolog): implicated via orthology, IEA based on SLC6A4 (Hsa)
- slc6a4l.L: implicated via orthology, IEA based on SLC6A4 (Hsa)
- slc6a4l.S (solute carrier family 6 (neurotransmitter transporter), member 4 like S homeolog): implicated via orthology, IEA based on SLC6A4 (Hsa)
- slc9a1.L: implicated via orthology, IEA based on SLC9A1 (Hsa)
- slc9a1.S: implicated via orthology, IEA based on SLC9A1 (Hsa)
- smc1a.L: implicated via orthology, IEA based on SMC1A (Hsa)
- smc1a.S: implicated via orthology, IEA based on SMC1A (Hsa)
- sra1.L: marker via orthology, IEA based on SRA1 (Hsa)
- sra1.S (steroid receptor RNA activator 1 S homeolog): marker via orthology, IEA based on SRA1 (Hsa)
- srf.L (serum response factor L homeolog): marker via orthology, IEA based on SRF (Hsa)
- srf.S: marker via orthology, IEA based on SRF (Hsa)
- srsf2.L: implicated via orthology, IEA based on SRSF2 (Hsa)
- srsf2.S: implicated via orthology, IEA based on SRSF2 (Hsa)
- tnf.L: marker via orthology, IEA based on TNF (Hsa)
- tnf.S: marker via orthology, IEA based on TNF (Hsa)
- tomm70.S: marker via orthology, IEA based on TOMM70 (Hsa)
- uts2.L: marker via orthology, IEA based on UTS2 (Hsa)
- uts2.S: marker via orthology, IEA based on UTS2 (Hsa)
- yy1.L: implicated via orthology, IEA based on YY1 (Hsa)
- yy1.S: implicated via orthology, IEA based on YY1 (Hsa)

Further genes annotated to more specific terms (44):
kng1.L, ckb.S, fgfr2.L, apob.L, ank2.S, capns1.L, mfn1.S, il6.S, mfn2.S, il6.L, ace.L, fgfr2.S, f2.S, apob.S, cav1.S, fbxo32.S, ppa1.S, trim63.L, itgb3.L, mfn2.L, mfn1.L, bmpr2.L, ckm.S, acsl3.S, hspa1a.L,
nnmt.L, adra2b.L, kng1.S, fbxo32.L, ckm.L, adra2b.S, acsl3.L, trim63.S, atp13a3.L, ptgis.L, ppa1.L, cav1.L, smad9.S, f2.L, hspa1a.S, bmpr2.S, smad9.L, ank2.L, ckb.L
